SHC3
Homo sapiens, miEAA, miRTarBase mature

microRNAs (16):
- hsa-miR-4646-3p
- hsa-miR-155-3p
- hsa-miR-3619-3p
- hsa-miR-885-5p
- hsa-miR-3120-3p
- hsa-miR-124-3p
- hsa-miR-376b-3p
- hsa-miR-2355-3p
- hsa-miR-1285-5p
- hsa-miR-92a-3p
- hsa-miR-335-5p
- hsa-miR-342-3p
- hsa-miR-4733-5p
- hsa-miR-665
- hsa-miR-376a-3p
- hsa-miR-3912-5p
